TG(20:3(5Z,8Z,11Z)/14:0/20:3(5Z,8Z,11Z))
Homo sapiens, Harmonizome dataset HMDB Metabolites of Enzymes

Link: http://www.hmdb.ca/metabolites/HMDB50869
Set type: metabolite
Association: protein-metabolite associations by manual literature curation
Measurement: association by literature curation

Genes (34):
APOA1 APOA4 APOA5 APOB APOC3 APOE CD36 CEL CES1 CETP CPT1A CPT1B CPT2 DGAT1 DGAT2 LIPA LIPC LIPE LIPF LIPG LPL MGLL MOGAT1 MOGAT2 MOGAT3
MTTP P4HB PLB1 PNLIP PNLIPRP1 PNLIPRP2 PNPLA3 PNPLA4 SLC27A1
